Organism: Homo sapiens
Source: DSigDB
Evidence: kinase inhibitor profiling, LINCS panel

Targets (26):
- MAPK10 (mitogen-activated protein kinase 10): 3.8% of control activity at 1uM
- TTK (TTK protein kinase): 5.0% of control activity at 1uM
- ITK (IL2 inducible T cell kinase): 0.9% of control activity at 1uM
- ABL1 (ABL proto-oncogene 1, non-receptor tyrosine kinase): 0.8% of control activity at 1uM
- EGFR (epidermal growth factor receptor): 5.6% of control activity at 1uM; 14.0% of control activity at 1uM
- BLK (BLK proto-oncogene, Src family tyrosine kinase): 3.4% of control activity at 1uM
- BMX (BMX non-receptor tyrosine kinase): 0.3% of control activity at 1uM
- JAK3 (Janus kinase 3): 2.8% of control activity at 1uM
- FLT4 (fms related receptor tyrosine kinase 4): 0.6% of control activity at 1uM
- CSF1R (colony stimulating factor 1 receptor): 14.0% of control activity at 1uM
- STK10 (serine/threonine kinase 10): 15.0% of control activity at 1uM
- JAK2 (Janus kinase 2): 2.2% of control activity at 1uM
- RET (ret proto-oncogene): 0.4% of control activity at 1uM; 0.2% of control activity at 1uM
- SRC (SRC proto-oncogene, non-receptor tyrosine kinase): 9.8% of control activity at 1uM
- PLK4 (polo like kinase 4): 12.0% of control activity at 1uM
- NUAK2 (NUAK family kinase 2): 9.0% of control activity at 1uM
- KIT (KIT proto-oncogene, receptor tyrosine kinase): 13.0% of control activity at 1uM
- BTK (Bruton tyrosine kinase): 3.7% of control activity at 1uM
- TXK (TXK tyrosine kinase): 1.8% of control activity at 1uM
- FLT3 (fms related receptor tyrosine kinase 3): 3.0% of control activity at 1uM; 2.0% of control activity at 1uM; 1.5% of control activity at 1uM; 8.7% of control activity at 1uM
- SRMS (src-related kinase lacking C-terminal regulatory tyrosine and N-terminal myristylation sites): 4.7% of control activity at 1uM
- ERBB4 (erb-b2 receptor tyrosine kinase 4): 1.6% of control activity at 1uM
- SLK (STE20 like kinase): 0.6% of control activity at 1uM
- MAP2K4 (mitogen-activated protein kinase kinase 4): 2.9% of control activity at 1uM
- MAPK8 (mitogen-activated protein kinase 8): 14.0% of control activity at 1uM
- TEC (tec protein tyrosine kinase): 2.0% of control activity at 1uM

Compound: KIN001-123/WZ-1-84
